# P granule organization

Organism: Sus scrofa
Source: Gene Ontology annotations
Aspect: biological process
Evidence codes: IBA biological aspect of ancestor; IEA electronic annotation

A process that is carried out at the cellular level which results in the assembly, arrangement of constituent parts, or disassembly of polar granules, cytoplasmic, non-membranous RNA/protein complex aggregates in the primordial germ cells of many higher eukaryotes.

Genes annotated directly (2):
- PLD6 (phospholipase D family member 6): involved in, IEA
- TDRD5 (tudor domain containing 5): involved in, IEA

Genes annotated directly: involved in, IBA (4):
- TDRD7 (tudor domain containing 7)
- TDRKH (tudor and KH domain containing)
- TDRD1 (tudor domain containing 1)
- TDRD6 (tudor domain containing 6)

Identifier: GO:0030719
Synonyms: polar granule organisation; polar granule organization and biogenesis
Parent terms: is a organelle organization; part of germ plasm assembly
